# PID_CD8_TCR_PATHWAY

Organism: Rattus norvegicus
Source: MSigDB C2, Enrichment Map gene sets
Note: members projected from human orthologs

Genes (50):
- Akt1 (AKT serine/threonine kinase 1)
- B2m (beta-2 microglobulin)
- Bcl10 (BCL10, immune signaling adaptor)
- Cbl (Cbl proto-oncogene)
- Cd247 (Cd247 molecule)
- Cd28 (Cd28 molecule)
- Cd3d (CD3 delta subunit of T-cell receptor complex)
- Cd3e (CD3 epsilon subunit of T-cell receptor complex)
- Cd3g (CD3 gamma subunit of T-cell receptor complex)
- Cd80 (Cd80 molecule)
- Cd86 (CD86 molecule)
- Cd8a (CD8 subunit alpha)
- Cd8b (CD8 subunit beta)
- Chuk (component of inhibitor of nuclear factor kappa B kinase complex)
- Csk (C-terminal Src kinase)
- Fyn (FYN proto-oncogene, Src family tyrosine kinase)
- Grap2 (GRB2-related adaptor protein 2)
- Grb2 (growth factor receptor bound protein 2)
- Hras (HRas proto-oncogene, GTPase)
- Ikbkb (inhibitor of nuclear factor kappa B kinase subunit beta)
- Ikbkg (inhibitor of nuclear factor kappa B kinase regulatory subunit gamma)
- Kras (KRAS proto-oncogene, GTPase)
- Lat (linker for activation of T cells)
- Lck (LCK proto-oncogene, Src family tyrosine kinase)
- Lcp2 (lymphocyte cytosolic protein 2)
- Malt1 (MALT1 paracaspase)
- Map3k14 (mitogen-activated protein kinase kinase kinase 14)
- Map3k8 (mitogen-activated protein kinase kinase kinase 8)
- Nras (NRAS proto-oncogene, GTPase)
- Orai1 (ORAI calcium release-activated calcium modulator 1)
- Pdpk1 (3-phosphoinositide dependent protein kinase-1)
- Plcg1 (phospholipase C, gamma 1)
- Prf1 (perforin 1)
- Prkca (protein kinase C, alpha)
- Prkcb (protein kinase C, beta)
- Prkce (protein kinase C, epsilon)
- Prkcq (protein kinase C, theta)
- Ptpn6 (protein tyrosine phosphatase, non-receptor type 6)
- Ptprc (protein tyrosine phosphatase, receptor type, C)
- Rap1a (RAP1A, member of RAS oncogene family)
- Rasgrp1 (RAS guanyl releasing protein 1)
- Rasgrp2 (RAS guanyl releasing protein 2)
- Rassf5 (Ras association domain family member 5)
- Shc1 (SHC adaptor protein 1)
- Sos1 (SOS Ras/Rac guanine nucleotide exchange factor 1)
- Stim1 (stromal interaction molecule 1)
- Traf6 (TNF receptor associated factor 6)
- Trpv6 (transient receptor potential cation channel, subfamily V, member 6)
- Vav1 (vav guanine nucleotide exchange factor 1)
- Zap70 (zeta chain of T cell receptor associated protein kinase 70)
